Gene set: syne2
Species: Homo sapiens
Database: Harmonizome dataset GeneRIF Biological Term Annotations
Description: spectrin repeat containing, nuclear envelope 2. The protein encoded by this gene is a nuclear outer membrane protein that binds cytoplasmic F-actin. This binding tethers the nucleus to the cytoskeleton and aids in the maintenance of the structural integrity of the nucleus. Several transcript variants encoding different isoforms have been found for this gene. [provided by RefSeq, Mar 2009] (NCBI Entrez Gene Database, 23224)
Set type: biological term
Association: gene-biological term associations from literature-supported statements describing functions of genes
Measurement: association by literature curation

Genes (5):
BRAP, HMG20A, NUMA1, SYNE1, SYNE2
